# PMC9483809-mmc9.xlsx-Down-regulated T1D - Down-regul-Gene Symbol

Organism: Homo sapiens
Source: Enrichr library Rummagene signatures
Set type: gene sets mined from supplementary tables of open-access papers
Resource: https://rummagene.com/

Labelled down (367):
NPY, COX7B, PEPD, LMO7, POLR2L, FYTTD1, CPA1, TBCB, NQO2, PAK3, SYT4, REG1A, POLR2E, PEG10, SMARCA1, NPDC1, CELA3B, RPH3AL, RTL8B, GNB2, PTMS, SCGN, DMAC1, NIPSNAP2, CTRC,
NUCKS1, GSN, CELA3A, RPN2, SLC36A4, MRPS6, TMSB4X, CCT5, MARCKS, SESN3, ATP2C1, PCBP2, AIP, PDE8B, STXBP2, IGFBP2, NCOR2, FXYD3, KCMF1, JUNB, MBNL1, CSTB, NBL1, TMED7-TICAM2, EDIL3,
CPE, TMX4, PCP4, ATXN10, MISP, REG3G, PRSS3P2, ISOC2, DNAJC15, HOMER1, CALM2, H2AZ2, ARPC4, APLP1, DUSP1, PTPRF, OGA, PDHB, HOOK3, PPP1R1A, CHGA, ASPH, ANXA5, CRIP2, CERCAM,
PRELID1, TTC3, GRSF1, RPS29, LMNA, TERF2IP, TUSC3, SLC7A2, MLXIPL, SNRPG, DVL3, SRM, CDIPT, JUND, GLG1, PRKAR1A, TRIB1, AZIN1, SPINK4, ZDHHC14, MAN1A1, CPA2, TSR3, MED13, NRCAM,
CRYBA2, TUBA1B, WASL, DMAP1, RPS6KA3, TULP4, REG1B, MSI2, CMTM8, IRX2, ZDHHC24, MEIS3, USP5, ST14, UBE2Q2, BCCIP, ZC3H11B, PTS, NAV1, RTL8A, SCD, FADS1, TMEM33, SNRPGP15, TRAPPC12,
UQCRFS1, MEIS3P2, SNRPD3, CTNND2, NELFCD, ALDH9A1, FGF14, RTL8C, IVNS1ABP, TMEM176B, PFN1, PCSK1N, TNFRSF21, MTCH1, UQCR10, CCAR1, ADCY1, CHCHD10, ITGB1, PLA2G1B, SPINT2, BAG1, EGR1, REG3A, SERF2,
INO80E, TMEM160, ATP5F1D, TM9SF2, VWA5B2, TFRC, CD99, BOLA3, SUCLA2, FRMD4B, SMOC1, OAZ1, NME1, PITHD1, STUB1, S100A6, EIF5A, ATP5F1B, ATP1B3, MYDGF, H2AZ1, NPTN, NR1D2, FAM131A, S100A11,
MRPL51, MANF, NBEA, SLC7A8, NUAK1, GNAZ, ABHD15, KCNJ6, SNAP25, NOL4, TXNIP, SRSF5, RASD1, LARP4B, UBB, GLRX5, CPB1, ATP2A3, FTH1, ARL3, PRSS2, TUBA1A, DIP2C, PCYOX1, TMED7,
MAP2K2, PRKACB, AGPAT2, RANBP1, AKR7A2, SUDS3, SCAMP1, ARPC1B, EIF5AL1, CNIH2, SPINK1, PAM, DDOST, HYOU1, ATP5ME, PTPN2, SBF2, MYO1D, KDM1A, YIPF6, HS2ST1, FOS, SYT11, CLPS, GTF3C1,
ADGRG1, SYNPO, LDHA, MORF4L1, SRSF2, ZNRF1, TMEM126A, EIF1AX, STX16, YWHAQ, ATP5MK, HOMER2, SMIM24, PCSK1, H1-10, NUDT4, TUBB, UNC80, DMTN, CNTN1, CHM, COMMD1, TSPYL2, VPS26B, HSPA13,
CPD, PRSS1, EMC1, MEIS3P1, CALY, GNG4, AKR7L, MICOS10-NBL1, PTPRN2, CBX6, TANC2, MRPS34, PRKCE, NDUFAF8, PNLIP, PTPRT, HMGN1, KIDINS220, TMED8, SH3KBP1, MUC13, UBXN6, SLC35F6, CERK, ATP13A1,
EIF1AY, MAGED1, KLHDC2, PSPC1, FAF1, IMPDH2, AGAP1, AKR7A3, IER2, CD99L2, GNAI2, POLR2F, CTRB1, SLC30A9, ANXA4, FSTL5, TBL1XR1, STX8, SLIRP, MAFB, FGF12, INSIG1, SPRYD3, PRSS3, PDE10A,
DUT, TMOD1, TXNL4A, PPM1L, HOPX, MRPL3, SLC39A6, ZC3H11A, C1QTNF4, SRP14, MRPL52, GCH1, CST3, SPC25, COPS9, PCSK2, DNASE2, PDK3, GADD45GIP1, SLC30A8, PAPSS2, SCAND1, SRSF9, POLR2K, PPP2R1A,
MRPL23, TRAK1, ITM2B, SLC25A4, HNRNPH1, ENPP1, PRMT1, FEV, C1QBP, KCNMA1, SYT5, RPS2, FMN2, SYT13, VIM, SCRN1, VKORC1L1, NAA11, FGFR1, NENF, COTL1, DIDO1, KIF5B, TRIR, FEZ2,
UQCRFS1P1, UBALD2, ORAI2, CYC1, SERINC3, KRT10, CRMP1, SOAT1, MOB1B, GSTM3, UCHL1, CRIM1, NCALD, PDK4, CTRB2, HIPK2, NDUFA13

Study: PMC9483809
